Organism: Homo sapiens
Source: Human Protein Atlas

Genes (6):
- PANK1 (pantothenate kinase 1)
- PANK4 (pantothenate kinase 4 (inactive))
- PPCDC (phosphopantothenoylcysteine decarboxylase)
- COASY
- PANK2 (pantothenate kinase 2)
- PANK3 (pantothenate kinase 3)

Gene class: Coenzyme A biosynthesis
